GO0046599 regulation of centriole replication
Mus musculus, miEAA, miRWalk GO mature

microRNAs (1):
mmu-miR-15a-5p
